Set: Japanese encephalitis
Species: Homo sapiens
Database: Enrichr library Rare Diseases AutoRIF Gene Lists
Set type: genes associated with a disease
Resource: https://amp.pharm.mssm.edu/geneshot/

Genes (125):
- ACE (angiotensin I converting enzyme)
- AFM (afamin)
- AFP (alpha fetoprotein)
- AIDA (axin interactor, dorsalization associated)
- APC (APC regulator of Wnt signaling pathway)
- AQP4 (aquaporin 4)
- ATF6 (activating transcription factor 6)
- ATG5 (autophagy related 5)
- ATM (ATM serine/threonine kinase)
- BAD (BCL2 associated agonist of cell death)
- BAX (BCL2 associated X, apoptosis regulator)
- C2 (complement C2)
- C3 (complement C3)
- C5 (complement C5)
- C6 (complement C6)
- CA2 (carbonic anhydrase 2)
- CAPRIN1 (cell cycle associated protein 1)
- CASP1 (caspase 1)
- CASP3 (caspase 3)
- CASP8 (caspase 8)
- CCL2 (C-C motif chemokine ligand 2)
- CCL5 (C-C motif chemokine ligand 5)
- CCR2 (C-C motif chemokine receptor 2)
- CCR5 (C-C motif chemokine receptor 5)
- CD4 (CD4 molecule)
- CD40 (CD40 molecule)
- CD69 (CD69 molecule)
- CD80 (CD80 molecule)
- CD86 (CD86 molecule)
- CDR2 (cerebellar degeneration related protein 2)
- CLEC5A (C-type lectin domain containing 5A)
- CNTNAP2 (contactin associated protein 2)
- COIL (coilin)
- CPE (carboxypeptidase E)
- CRP (C-reactive protein)
- CSF3R (colony stimulating factor 3 receptor)
- CXCL10 (C-X-C motif chemokine ligand 10)
- DBT (dihydrolipoamide branched chain transacylase E2)
- DDT (D-dopachrome tautomerase)
- DPT (dermatopontin)
- DPYSL5 (dihydropyrimidinase like 5)
- ECD (ecdysoneless cell cycle regulator)
- EDEM1 (ER degradation enhancing alpha-mannosidase like protein 1)
- FAS (Fas cell surface death receptor)
- FOXP3 (forkhead box P3)
- GAN (gigaxonin)
- GFAP (glial fibrillary acidic protein)
- GPT (glutamic--pyruvic transaminase)
- HLA-A (major histocompatibility complex, class I, A)
- HLA-B (major histocompatibility complex, class I, B)
- HP (haptoglobin)
- ICAM1 (intercellular adhesion molecule 1)
- ICAM3 (intercellular adhesion molecule 3)
- IDE (insulin degrading enzyme)
- IL10 (interleukin 10)
- IL17C (interleukin 17C)
- IL18 (interleukin 18)
- IL6 (interleukin 6)
- IRF1 (interferon regulatory factor 1)
- IRF3 (interferon regulatory factor 3)
- IRF7 (interferon regulatory factor 7)
- ISG15 (ISG15 ubiquitin like modifier)
- JAK1 (Janus kinase 1)
- JAK2 (Janus kinase 2)
- KIT (KIT proto-oncogene, receptor tyrosine kinase)
- KY (kyphoscoliosis peptidase)
- LGI1 (leucine rich glioma inactivated 1)
- MAL (mal, T cell differentiation protein (MAL blood group))
- MALL (mal, T cell differentiation protein like)
- MARS1 (methionyl-tRNA synthetase 1)
- MAVS (mitochondrial antiviral signaling protein)
- MBP (myelin basic protein)
- MOG (myelin oligodendrocyte glycoprotein)
- MX1 (MX dynamin like GTPase 1)
- MX2 (MX dynamin like GTPase 2)
- MYD88 (MYD88 innate immune signal transduction adaptor)
- NGF (nerve growth factor)
- NLRP3 (NLR family pyrin domain containing 3)
- NOS2 (nitric oxide synthase 2)
- NPS (neuropeptide S)
- OASL (2'-5'-oligoadenylate synthetase like)
- PALM (paralemmin)
- PIP (prolactin induced protein)
- PML (PML nuclear body scaffold)
- POLE (DNA polymerase epsilon, catalytic subunit)
- POMC (proopiomelanocortin)
- POR (cytochrome p450 oxidoreductase)
- PRKN (parkin RBR E3 ubiquitin protein ligase)
- PRNT (prion locus lncRNA, testis expressed)
- PSD (pleckstrin and Sec7 domain containing)
- PTGS2 (prostaglandin-endoperoxide synthase 2)
- REN (renin)
- RHO (rhodopsin)
- RIGI (RNA sensor RIG-I)
- RSAD2 (radical S-adenosyl methionine domain containing 2)
- SARS1 (seryl-tRNA synthetase 1)
- SCT (secretin)
- SEL1L (SEL1L adaptor subunit of SYVN1 ubiquitin ligase)
- SMS (spermine synthase)
- SOCS3 (suppressor of cytokine signaling 3)
- SP2 (Sp2 transcription factor)
- SP6 (Sp6 transcription factor)
- SPCS1 (signal peptidase complex subunit 1)
- SQSTM1 (sequestosome 1)
- SRC (SRC proto-oncogene, non-receptor tyrosine kinase)
- SRI (sorcin)
- STAT1 (signal transducer and activator of transcription 1)
- STAT2 (signal transducer and activator of transcription 2)
- STAT3 (signal transducer and activator of transcription 3)
- TANK (TRAF family member associated NFKB activator)
- TAT (tyrosine aminotransferase)
- TG (thyroglobulin)
- TLE5 (TLE family member 5, transcriptional modulator)
- TLR2 (toll like receptor 2)
- TLR3 (toll like receptor 3)
- TLR4 (toll like receptor 4)
- TLR7 (toll like receptor 7)
- TNF (tumor necrosis factor)
- TPO (thyroid peroxidase)
- TYK2 (tyrosine kinase 2)
- UBA3 (ubiquitin like modifier activating enzyme 3)
- VIP (vasoactive intestinal peptide)
- VIT (vitrin)
- XBP1 (X-box binding protein 1)
- XRN1 (5'-3' exoribonuclease 1)
